Organism: Sus scrofa
Source: Gene Ontology annotations
Aspect: biological process
Evidence codes: IBA biological aspect of ancestor; IEA electronic annotation

Genes annotated directly (2):
- RBM17 (RNA binding motif protein 17): involved in, IBA; IEA
- SFPQ (splicing factor proline and glutamine rich): involved in, IBA; IEA

Genes annotated directly: involved in, IEA (7):
BCLAF3 CDK13 DHX9 RSRC1 SCNM1 SLU7 STRAP

Genes annotated directly: involved in, IBA (9):
- CLASRP (CLK4 associating serine/arginine rich protein)
- DDX17 (DEAD-box helicase 17)
- DDX5 (DEAD-box helicase 5)
- HNRNPUL1 (heterogeneous nuclear ribonucleoprotein U like 1)
- HNRNPUL2 (heterogeneous nuclear ribonucleoprotein U like 2)
- LOC102165761 (heterogeneous nuclear ribonucleoprotein U)
- PUF60 (poly(U) binding splicing factor 60)
- SFSWAP (splicing factor SWAP)
- SLIRP (SRA stem-loop interacting RNA binding protein)

GO term: alternative mRNA splicing, via spliceosome
The process of generating multiple mRNA molecules from a given set of exons by differential use of exons from the primary transcript(s) to form multiple mature mRNAs that vary in their exon composition.
Identifier: GO:0000380
Synonyms: alternative nuclear mRNA splicing, via spliceosome
Parent terms: is a mRNA splicing, via spliceosome
